motile cilium assembly
Homo sapiens, Harmonizome dataset GO Biological Process Annotations 2025

The assembly of a motile cilium, a cilium that contains a regular longitudinal array of axonemal microtubules. In vertebrates, motile cilia are usually formed around a 9 + 2 microtubule core structure. Motile cilia are often found in tissues where propagation of fluid is necessary for proper organ development or function. (Gene Ontology, GO_0044458)

Link: http://amigo.geneontology.org/amigo/term/GO:0044458
Set type: biological process
Association: gene-biological process associations from curated gene annotations
Measurement: association by literature curation

Genes (18):
- DNAAF11 (dynein axonemal assembly factor 11)
- E2F4 (E2F transcription factor 4)
- BBOF1 (basal body orientation factor 1)
- BBS5 (Bardet-Biedl syndrome 5)
- RSPH9 (radial spoke head component 9)
- CCDC40 (coiled-coil domain 40 molecular ruler complex subunit)
- MCIDAS (multiciliate differentiation and DNA synthesis associated cell cycle protein)
- AHI1 (Abelson helper integration site 1)
- DMD (dystrophin)
- DNAAF3 (dynein axonemal assembly factor 3)
- SPAG17 (sperm associated antigen 17)
- SPATA6 (spermatogenesis associated 6)
- ENKD1 (enkurin domain containing 1)
- CFAP221 (cilia and flagella associated protein 221)
- DYNLL1 (dynein light chain LC8-type 1)
- CCDC39 (coiled-coil domain 39 molecular ruler complex subunit)
- ZMYND10 (zinc finger MYND-type containing 10)
- DNAAF1 (dynein axonemal assembly factor 1)
